Transcription factor: GMEB2 (glucocorticoid modulatory element binding protein 2)
Species: Homo sapiens
Database: ChEA3 tissue library, heart
Content: genes co-expressed with the factor in samples of this tissue

Co-expressed genes (300):
CCHCR1 TTLL11 RGL4 NFKBID ESPNL ZNF239 KXD1 PACC1 SPATA33 TESK2 BSN GP1BA BANK1 ADAMTS7P3 SLC7A4 PTPN6 GPR88 MCHR1 HSPA8P5 WNT4 OSM SORCS2 FKBP1C DRC1 GLRA4
KRT8P42 WDR87 ELMOD1 AC018442.1 KRT8P13 RP11-146F11.3 OR5M7P OR2T3 RP11-359P18.7 RP11-510M2.4 MARK2P17 RP11-578F21.4 SYCN COL6A5 KRT83 DBX1 SLC25A1P1 FAM170A CYP4F22 KRT8P37 KRT8P34 AC009120.8 OR10G9 HDGFL1 MUCL1
OR2T34 VN1R64P KRT8P21 GPR32 RP11-209D20.2 FEN1P1 GOLM2P1 PTPRN2 RPL23AP75 NMUR2 RP11-482L11.1 CALHM4 KRT8P50 MIA2 FAM186B TRPM8 RP4-673D20.3 C7orf25 TTLL10 RP11-713H12.2 RP11-334L9.1 AMER2 RPSAP52 FOXD1 FPR2
SH2D4B RBP5 RGSL1 ZNF177 TAGAP OPRK1 SLC13A3 SLC25A38 FAM227B RTN4RL2 ADAMTS17 NWD1 ZNF513 TRPV3 CHRNB2 TLCD3B SLC10A6 TMEM218 STPG1 HOXA11 SLAMF6 ABHD1 SLC6A20 DNALI1 SEC14L4
NACAD CYP27C1 SLC35D4 CTNNA2 DPY19L2P3 F2 ZNF584 EVC2 PRKCD SLC25A25 EPHB6 DHRS2 MED19 HTN1 SLC35E2A ZNF350 QTRT2 SNX20 PPP1R1B ZNF596 LBX2 NIF3L1 ALOX5AP SLC14A2 PABPC5
NCR3LG1 ZNF112 APBA1 LRAT NECTIN3 CACTIN KLHL29 STK31 HOMER2 RPH3AL AGPAT3 CUX2 GLB1L3 IDH3B STX11 WDFY4 SYK ZNF414 LEO1 TARBP2 GRID2 RNF19B FIGNL2 CPT1C BIN2
RSKR CSK MAPK13 THSD1 MOB2 CEP128 TRAPPC4 MRPS5 CHST14 NFATC1 MLLT3 SLC11A2 CFI DAPK3 H4C1 ZMIZ2 OSBP2 SALL4P5 CYP4F29P WRNIP1 LRRC8C CDR2 ELFN1 PLPP2 MC1R
WDR72 APLF CLEC16A RIC3 KBTBD6 PANK2 UVRAG KRT8P46 EDC4 TMEM200C OLA1P3 TRAF4 GTPBP1 KIF3C SPAG16 NPTXR RIOX2 MEN1 HERC2P9 DIP2A RSAD2 PKD1P6 KEAP1 ERCC6 SNW1
RPGR INTS7 NANOG AC087499.5 FKBP1A CYP17A1 NAB2 TRIM47 IFIT2 CCDC82 MYBL1 SMAD7 ALG1L1P AFTPH STAMBP SLC9A6 CC2D2A TMUB1 ZDHHC18 GTF2E2 FAR2P1 SAMD9 FHOD1 RGS2 MYD88
LGI4 EEF1E1 CRLF3 PXK GABBR2 HCLS1 PLCB2 WFDC1 STAG3L2 MTF1 PCGF1 RUBCN CIZ1 SCNM1 SNX14 WRAP53 ZBTB46 TBCK ADGRA3 RP11-5P22.1 PPIAP25 MGST1 RAB3D CARD14 NUP42
SCYL1 NUP54 RASEF C5AR1 ADGRF1 KAT7 IRX3 ROCK1P1 STAB2 SLC6A9 MR1 TPRG1L ZNF639 RARRES2 LAMC2 FAIM2 SEMA7A DHX38 RAG2 PRDM5 FEN1 MINK1 TAP2 SCARA3 TRIM22
CAPN10 DGKA IKZF3 KATNBL1 GOLGA6L4 REXO1L6P SLC9A8 RASSF2 C15orf61 ACSM2B ACSM2A CYP3A5 SLC9A1 KDM4A ADH1A DTNA PRSS3 B4GALNT2 ARSJ XAF1 DYNC2I1 AGBL4 MARF1 ZNF671 LPCAT1
